Organism: Homo sapiens
Source: RegNetwork

Targets (159):
CRY1, CGREF1, HOXA2, PPP1CB, LINC00310, YWHAZ, PPP3CC, TAF11, LINC02911, ZEB2-AS1, SKIDA1, GSE1, FAM181A, CHP1, LCNL1, SNW1, ELAVL4, PPP3CA, SAFB, MAPK13, NDRG4, PRMT8, ACACA, ARMCX1, RUNX2,
HOOK3, ARAF, NR3C2, ZIC4, DDX3X, PCDHB14, CCN4, FGF12, TNF, PTGS2, METTL4, FBXO2, MAPK14, LINC02872, ANKRD28, VIM, RGS16, ZNF654, YWHAQ, CSRNP2, FOXB1, PPP3R2, MAPK12, SATB1, PCDH9-AS2,
IPO11, LITATS1, PLEKHG3, PPP1R36, HOTAIRM1, MTMR4, TMCO1, SYNPO2L, ETV1, CREBBP, LIMS1, EGLN2, DHRS11, ARHGAP5, DCAF13P3, GBA1, CPNE1, LOC646903, MAPK8, GLRX5, FBXW7, KCNK15, TLR8, MAPK10, MOSMO,
DDR2, LIMA1, LRRC41, IL2, CACNA1C, USP3, CADM2, CHD8, INO80B, XRRA1, PPM1D, ARL6IP5, NET1, TRAPPC4, HCRT, CCDC22, RGS4, FAP, IL1RAPL1, SLC75A1, CHP2, SNORD94, GPLD1, SLC26A7, NR2F2,
PPP3R1, FNTB, PSMA8, IFNB1, PPP3CB, JAML, EHBP1L1, MAPK11, BBS10, FRMPD2B, ANKMY2, USO1, FRMPD2, NFRKB, BAHD1, PCNX3, PURPL, EVL, HOXB6, CAPN11, INO80B-WBP1, PAN3, CSF2, CXCR5, FSIP1,
MST1L, SCFD1, SCARNA11, INHBA, LIFR, OR5H14, MED24, TNFAIP1, TAAR2, IL9, PTPRB, MIR3650, TOM1, TNIP2, HOXA5, PCBP2, SMAD5-AS1, SF3B3, MIR601, ID2, HOXB5, GSK3B, COL16A1, SMIM3, OR5H1,
MAPK9, GATA4, GJA5, SETD1B, PCDHB8, PMCH, CDH11, PCDH12, PCDHB7

Regulator: NFATC4 (nuclear factor of activated T cells 4)
